GO term: protein insertion into mitochondrial inner membrane
Species: Saccharomyces cerevisiae S288C
Database: Gene Ontology annotations
Description: The processes mediating the insertion of proteins into the mitochondrial inner membrane. Mitochondrial inner membrane proteins can get inserted from the cytosol, by crossing the outer membrane and being guided by an inner membrane translocase complex into their final destination in the inner membrane. Some proteins present in the intermembrane space can get inserted into the inner mitochondrial membrane. Finally, some proteins are inserted into the inner membrane from the matrix side of the membrane.
Identifier: GO:0045039
Synonyms: mitochondrial inner membrane protein import; protein import into mitochondrial inner membrane; protein transport into mitochondrial inner membrane
Parent terms: is a inner mitochondrial membrane organization; is a mitochondrial protein import pathway
Child terms with annotated genes: TOM-TIM23-SORT-mediated protein insertion into the mitochondrial inner membrane (2); TOM-TIM22-mediated mitochondrial inner membrane protein insertion (2)
Aspect: biological process
Evidence codes: IBA biological aspect of ancestor; IDA direct assay; IEA electronic annotation; IGI genetic interaction; IMP mutant phenotype; NAS non-traceable author statement

Genes annotated directly (18):
- TIM10 (protein transporter TIM10): involved in, IDA PMID:10648604; IDA PMID:19037098; IMP PMID:9430585; IDA (has input TIM10) PMID:9495346; 2 more
- TIM13 (protein translocase subunit TIM13): involved in, IDA PMID:10051608; IDA PMID:10469659; IMP PMID:10469659; NAS PMID:18706423; 2 more
- SDH3 (succinate dehydrogenase cytochrome b subunit SDH3): involved in, IMP PMID:22152483
- MGR2 (Mgr2p): involved in, IMP PMID:25454944; NAS PMID:25454944; IBA
- TOM71 (protein channel TOM71): involved in, IBA
- TIM50 (protein translocase subunit TIM50): involved in, NAS PMID:25454944
- TOM70 (protein channel TOM70): involved in, IDA PMID:2177474; IMP PMID:2177474; IBA
- TIM8 (protein transporter TIM8): involved in, IDA PMID:10051608; IDA PMID:10469659; IMP PMID:10469659; NAS PMID:18706423; 1 more
- TIM21 (Tim21p): involved in, NAS PMID:25454944
- OXA1 (membrane insertase OXA1): involved in, IMP PMID:22846909
- ACL4 (Acl4p): involved in, IBA
- TIM9 (protein transporter TIM9): involved in, IDA PMID:10469659; IDA PMID:10648604; IDA PMID:19037098; IDA PMID:9822593; 3 more
- TIM54 (Tim22-complex subunit TIM54): involved in, IGI with TIM18 PMID:10637294; IDA PMID:10648604; IMP PMID:17893242; IGI with TIM22 PMID:9412462; 2 more
- TIM22 (translocation channel protein TIM22): involved in, IDA PMID:10648604; IMP PMID:10648604; IDA PMID:32591483; IMP PMID:32591483; 3 more
- TIM17 (protein transporter TIM17): involved in, NAS PMID:25454944
- TIM12 (Tim12p): involved in, IDA PMID:10648604; IMP PMID:9430585; IDA PMID:9495346; IMP (has input TIM22) PMID:9495346; 3 more
- TIM18 (Tim18p): involved in, IGI with TIM54 PMID:10637294; IDA PMID:10648604; IBA
- TIM23 (protein transporter TIM23): involved in, NAS PMID:25454944

Complexes and other annotated entities (4):
- TIM22 mitochondrial inner membrane twin-pore carrier translocase complex: involved in, IDA PMID:10648604
- TIM23 mitochondrial inner membrane pre-sequence translocase complex, sort variant: involved in, NAS PMID:25454944
- TIM8-TIM13 mitochondrial intermembrane space protein transporter complex: involved in, NAS PMID:18706423
- TIM9-TIM10 mitochondrial intermembrane space protein transporter complex: involved in, IDA PMID:19037098
